# familial caudal dysgenesis

Organism: Homo sapiens
Source: GenCC gene-disease validity submissions

Genes (1):
- VANGL1 (VANGL planar cell polarity protein 1): limited (autosomal dominant, PanelApp Australia) PMID:17409324

Identifier: MONDO:0010831
